GO term: beta-N-acetylhexosaminidase activity
Species: Danio rerio
Database: Gene Ontology annotations
Description: Catalysis of the hydrolysis of terminal non-reducing N-acetyl-D-hexosamine residues in N-acetyl-beta-D-hexosaminides.
Identifier: GO:0004563
Parent terms: is a hexosaminidase activity
Aspect: molecular function
Evidence codes: IEA electronic annotation

Genes annotated directly (3):
- hexb (hexosaminidase subunit beta): enables, IEA
- hexd (hexosaminidase d): enables, IEA
- zgc:113333 (zgc:113333): enables, IEA
